Oxeiptosis drivers, FerrDb: gene and evidence
Organism: Homo sapiens
Each line gives the evidence, then the gene.

Knocking down circFOXO3 Suppresses Oxidative Stress-Induced Oxeiptosis in NPCs [circFOXO3 promotes Oxeiptosis; validated; PMID 38540291] -> circFOXO3
Whilst, knockdown of KEAP1, PGAM5, and AIFM1 largely abolishes SNG-induced oxeiptosis, hence reinforcing the importance of the role of this pathway in the SNG-mediated cytotoxicity [KEAP1 promotes Oxeiptosis; validated; PMID 36914635] -> KEAP1
Whilst, knockdown of KEAP1, PGAM5, and AIFM1 largely abolishes SNG-induced oxeiptosis, hence reinforcing the importance of the role of this pathway in the SNG-mediated cytotoxicity [PGAM5 promotes Oxeiptosis; validated; PMID 36914635] PGAM5 dephosphorylate AIFM1 and induce oxeiptosis cell death pathway [PGAM5 promotes Oxeiptosis; validated; PMID 37712005] -> PGAM5
Whilst, knockdown of KEAP1, PGAM5, and AIFM1 largely abolishes SNG-induced oxeiptosis, hence reinforcing the importance of the role of this pathway in the SNG-mediated cytotoxicity [AIFM1 promotes Oxeiptosis; validated; PMID 36914635] -> AIFM1
A selective inhibitor of EZH2 indeed impaired RAW264.7-directed cytotoxicity and concomitantly stimulated the PD-1 immune checkpoint [EZH2 promotes Oxeiptosis; validated; PMID 31534051] -> EZH2
